Compound: Chinomethionate
Species: Homo sapiens
Database: DSigDB
Evidence: PubChem bioassay activity

Targets (1):
- VDR (vitamin D receptor): Potency 8.9125 uM
